# extrahepatic bile duct carcinoma

Organism: Caenorhabditis elegans
Source: Alliance of Genome Resources disease annotations
Evidence codes: IEA electronic annotation

A cholangiocarcinoma that arises from the extrahepatic bile ducts.

Associated genes (1):
- xpo-1 (Exportin-1 C-terminal domain-containing protein;Importin N-terminal domain-containing protein): marker via orthology, IEA based on XPO1 (Hsa)

Further genes annotated to more specific terms (5):
aat-1, aat-2, aat-3, pbrm-1, rac-2

Identifier: DOID:4682
Synonyms: carcinoma of extrahepatic bile duct; extrahepatic bile duct cancer
Parent terms: is a cholangiocarcinoma
Child terms with annotated genes: extrahepatic bile duct adenocarcinoma (5)
